# GO0070208 protein heterotrimerization

Organism: Mus musculus
Source: miEAA, miRWalk GO mature

microRNAs (10):
- mmu-let-7b-5p
- mmu-miR-17-5p
- mmu-miR-190a-5p
- mmu-miR-19b-3p
- mmu-miR-29a-3p
- mmu-miR-29b-3p
- mmu-miR-29c-3p
- mmu-miR-301b-3p
- mmu-miR-324-3p
- mmu-miR-340-5p
